Organism: Drosophila melanogaster
Source: Alliance of Genome Resources curated wild-type expression
Further genes annotated only to more specific terms: 613

Genes expressed here (12):
- speck (speck): (embryonic stage, RNA in situ) PMID:8901578
- mas (masquerade): (embryonic stage 16, northern) PMID:7851790; (embryonic stage 17, northern) PMID:7851790; 3 more
- ken (ken and barbie): (embryonic stage 16, RNA in situ) PMID:10349629
- sqh (spaghetti squash): (embryonic stage 13, immunohistochemistry) PMID:20920606; (embryonic stage 12, immunohistochemistry) PMID:20920606
- 18w (18 wheeler): (embryonic stage 13, transcript expression) PMID:7600965; (embryonic stage 15, transcript expression) PMID:7600965; 5 more
- Ten-m (Tenascin major): (embryonic stage 11, immunohistochemistry) PMID:8070401; (embryonic stage 12, immunohistochemistry) PMID:8070401
- arm (armadillo): (embryonic stage, immunohistochemistry) PMID:9635189
- alpha-Man-Ia (alpha-Mannosidase class I a): (embryonic stage 14, northern) PMID:7729592
- unpg (unplugged): (embryonic stage, RNA in situ) PMID:8582298; (embryonic stage, immunohistochemistry) PMID:8582298
- btl (breathless): (dorsal closure stage, in situ reporter) PMID:10970878; (embryonic stage 14, in situ reporter) PMID:10970878; 8 more
- Nrx-IV (Neurexin IV): (embryonic stage 12, northern) PMID:8978610; (embryonic stage 14, northern) PMID:8978610; 6 more
- Nach (nach): (second instar larval stage, in situ reporter) PMID:12848938

Structure: tracheal system
Air-filled network of tracheae, opening to the exterior via spiracles and containing minute tracheoles where gaseous exchange between air and tissues occurs (Miller, 1950).
Identifier: FBbt:00005024
Synonyms: respiratory system
Parent terms: is a organ system
Child terms with annotated genes: larval tracheal system (589); pupal tracheal system (5); adult tracheal system (33); tracheal metamere (10); tracheocyte (23); tracheal section (363); spiracle (300); peritracheal cell (5)
